Organism: Mus musculus
Source: SMPDB, Enrichment Map gene sets
Note: members projected from human orthologs

Genes (15):
Alad, Alas1, Blvra, Cox10, Cox15, Cpox, Fech, Flvcr2, Ftmt, Gusb, Hmbs, Hmox1, Ppox, Urod, Uros

Pathway: Hereditary Coproporphyria (HCP)
Identifier: SMP0000342
